Akodon budini: curated Gene Ontology annotations
Source: UniProt-GOA
Evidence codes: ISS sequence or structural similarity

mitochondrial inner membrane (cellular component, GO:0005743)
- MT-CYB (Cytochrome b): located in, ISS
